GO term: extracellular exosome assembly
Species: Sus scrofa
Database: Gene Ontology annotations
Description: The aggregation, arrangement and bonding together of a set of components to form an extracellular vesicular exosome, a membrane-bounded vesicle that is released into the extracellular region by fusion of the limiting endosomal membrane of a multivesicular body with the plasma membrane. Exosomes are defined by their size, which generally ranges from 30 nm to 100 nm.
Identifier: GO:0071971
Synonyms: extracellular vesicular exosome assembly
Parent terms: is a vesicle organization; is a organelle assembly; part of extracellular exosome biogenesis
Aspect: biological process
Evidence codes: IEA electronic annotation

Genes annotated directly (1):
- CD34 (CD34 molecule): involved in, IEA
